negative regulation of T-helper 2 cell differentiation
Canis lupus familiaris, Gene Ontology annotations

Any process that stops, prevents, or reduces the frequency, rate or extent of T-helper 2 cell differentiation.

Identifier: GO:0045629
Synonyms: down regulation of T-helper 2 cell differentiation; down-regulation of T-helper 2 cell differentiation; downregulation of T-helper 2 cell differentiation
Parent terms: is a negative regulation of immune effector process; is a negative regulation of type 2 immune response; is a negative regulation of T-helper cell differentiation; is a regulation of T-helper 2 cell differentiation
Regulates: negatively regulates T-helper 2 cell differentiation
Aspect: biological process
Evidence codes: IEA electronic annotation

Genes annotated directly (3):
- SOCS5 (suppressor of cytokine signaling 5): involved in, IEA
- ANXA1 (annexin A1): involved in, IEA
- ASCL2 (achaete-scute family bHLH transcription factor 2): involved in, IEA
